Curated Gene Ontology annotations of one organism
Evidence codes: EXP inferred from experiment

cell outer membrane (cellular component, GO:0009279)
- P80443 (Major outer membrane protein): located in, EXP PMID:8837386

Organism: Actinobacillus equuli
